Organism: Homo sapiens
Source: DSigDB
Evidence: approved drug, ChEMBL activity

Targets (2):
- KCNH2 (potassium voltage-gated channel subfamily H member 2): Potency 1995.3 nM
- ERG (ETS transcription factor ERG): Potency 14125.4 nM

Compound: PERGOLIDE MESYLATE
